# regulation of NK T cell activation

Organism: Homo sapiens
Source: Harmonizome dataset GO Biological Process Annotations 2025
Set type: biological process
Association: gene-biological process associations from curated gene annotations
Measurement: association by literature curation

Any process that modulates the frequency, rate or extent of natural killer T cell activation. (Gene Ontology, GO_0051133)

Genes (7):
- IL12B (interleukin 12B)
- IL12A (interleukin 12A)
- HSPH1 (heat shock protein family H (Hsp110) member 1)
- IL23A (interleukin 23 subunit alpha)
- LGALS3 (galectin 3)
- IL23R (interleukin 23 receptor)
- CD300A (CD300a molecule)

Link: http://amigo.geneontology.org/amigo/term/GO:0051133
